# Ap5z1

Organism: Mus musculus
Source: miEAA, miRTarBase mature

microRNAs (6):
- mmu-miR-1896
- mmu-miR-3064-5p
- mmu-miR-3085-3p
- mmu-miR-3087-3p
- mmu-miR-3113-5p
- mmu-miR-3470b
